TG(14:0/22:6(4Z,7Z,10Z,13Z,16Z,19Z)/20:3n6)
Homo sapiens, Harmonizome dataset HMDB Metabolites of Enzymes

Link: http://www.hmdb.ca/metabolites/HMDB42919
Set type: metabolite
Association: protein-metabolite associations by manual literature curation
Measurement: association by literature curation

Genes (34):
CETP, APOA5, PLB1, LIPF, PNLIP, P4HB, SLC27A1, APOB, MOGAT2, PNPLA3, LIPG, PNLIPRP1, LIPC, LIPA, CEL, APOC3, DGAT2, CPT1A, LPL, MOGAT1, LIPE, CD36, CPT2, MOGAT3, CPT1B,
PNPLA4, MTTP, APOE, PNLIPRP2, CES1, APOA1, MGLL, APOA4, DGAT1
